Organism: Macaca mulatta
Source: Gene Ontology annotations
Aspect: cellular component
Evidence codes: IBA biological aspect of ancestor; IEA electronic annotation

Genes annotated directly (6):
- ARIH1: colocalizes with, IEA
- KLHDC10 (kelch domain containing 10): is active in, IEA
- KLHDC2 (kelch domain containing 2): is active in, IEA
- KLHDC3 (kelch domain containing 3): is active in, IEA
- LOC700564 (melanoma antigen preferentially expressed in tumors): part of, IEA; IBA
- ZER1 (zyg-11 related cell cycle regulator): part of, IEA; IBA

Genes annotated directly: part of, IEA (11):
- ZYG11B (zyg-11 family member B, cell cycle regulator)
- FEM1B (fem-1 homolog B)
- CUL2 (cullin 2)
- VHL (von Hippel-Lindau tumor suppressor)
- RBX1 (ring-box 1)
- FEM1C (fem-1 homolog C)
- LRR1 (leucine rich repeat protein 1)
- GLMN (glomulin, FKBP associated protein)
- ELOC (elongin C)
- COMMD1 (copper metabolism domain containing 1)
- FEM1A (fem-1 homolog A)

Genes annotated directly: part of, IBA (9):
A0A5F8AGT0 F6XRN0 LOC698692 LRRC75A ZSWIM4 ZSWIM5 ZSWIM6 ZSWIM8 ZYG11A

Genes annotated directly: part of, IBA; IEA (10):
APPBP2, LOC722781, LOC715996, LOC716081, ELOB, LOC715953, ASB4, LOC100427847, LOC100425959, LOC722779

GO term: Cul2-RING ubiquitin ligase complex
A ubiquitin ligase complex in which a cullin from the Cul2 subfamily and a RING domain protein form the catalytic core; substrate specificity is conferred by an elongin-BC adaptor and a SOCS/BC box protein.
Identifier: GO:0031462
Synonyms: CDL2 complex; CRL2 complex; cullin-RING ligase 2
Parent terms: is a cullin-RING ubiquitin ligase complex
